Organism: Homo sapiens
Source: MSigDB 2026.2.Hs, GO biological process

Members (172):
ABCC8 ACTN2 ACTN4 ADCYAP1R1 ADORA1 ADRA2A AHCYL1 AKAP5 AKAP6 AKAP7 AMIGO1 ANK2 ANK3 ANO6 APLNR ASPH ATP1B1 ATP1B2 ATP1B3 ATP2A1 ATP2B1 ATPSCKMT BDKRB1 CACNA1D CACNB2
CACNB3 CAMK2A CAPN3 CASQ1 CASR CAV1 CCL2 CCL3 CCL4 CCL5 CCR1 CD19 CD4 CEMIP CHP1 CHRM1 CNKSR3 CRACR2A CREB3 CTSS CX3CL1 CXCL10 CXCL11 CXCL12 CXCL9
CXCR3 DLG1 DRD1 EDN1 EDNRA F2 F2R F2RL3 FFAR1 FGF13 FHL1 FLNA FXYD1 FXYD2 FXYD3 FXYD4 FXYD5 FXYD6 FXYD6P3 FXYD7 G6PD GCG GPD1L GPER1 GRIN1
GRM6 GSTO1 HCRT HEPH IFNG IL13 ISL1 KCNC1 KCNC2 KCNE1 KCNE5 KCNH2 KCNIP2 KCNJ2 KCNN4 KCNQ1 KIF5B LACRT LCN2 LEP LGALS3 LILRA2 LILRA5 LPAR3 LRRC26
LRRC38 LRRC52 LRRC55 MCHR1 MIR1-1 MIR21 MIR210 MS4A1 MYLK NIPSNAP2 NKX2-5 NOS1 NOS1AP NPPA NPSR1 NTSR1 OPRK1 ORAI1 P2RX1 P2RX2 P2RX3 P2RX4 P2RX5 P2RX7 P2RY6
PDGFB PDGFRB PDPK1 PKP2 PLA2G1B PLCG1 PPP3CA PPP3CB PPP3CC PPP3R1 PPP3R2 PRSS8 SCN1B SCN2B SCN3B SCN4B SCN5A SLC6A4 SNCA SRI STAC STAC2 STAC3 STC1 STIM1
STIM2 STIMATE STK39 STRIT1 TACR2 TCAF1 TESC THY1 TOR2A TREM2 TRPA1 TRPC1 TRPC3 TRPC6 TRPV2 TRPV3 TSPO UCN WFS1 WNK2 WNK3 XCL1

Set: GOBP_POSITIVE_REGULATION_OF_MONOATOMIC_ION_TRANSPORT
positive regulation of monoatomic ion transport
Exact source: GO:0043270
